GO term: regulation of iridophore differentiation
Species: Danio rerio
Database: Gene Ontology annotations
Description: Any process that modulates the frequency, rate or extent of iridophore differentiation.
Identifier: GO:0050937
Parent terms: is a regulation of pigment cell differentiation
Regulates: regulates iridophore differentiation
Child terms with annotated genes: positive regulation of iridophore differentiation (1)
Aspect: biological process
Evidence codes: IMP mutant phenotype

Genes annotated directly (1):
- edn3b (endothelin 3b): acts upstream of or within, IMP PMID:39147717

Further genes annotated to more specific terms (1):
- tfec (transcription factor EC)
